GO term: nuclear polyadenylation-dependent rRNA catabolic process
Species: Caenorhabditis elegans
Database: Gene Ontology annotations
Description: The chemical reactions and pathways occurring in the nucleus and resulting in the breakdown of a ribosomal RNA (rRNA) molecule, including RNA fragments released as part of processing the primary transcript into multiple mature rRNA species, initiated by the enzymatic addition of a sequence of adenylyl residues (polyadenylation) at the 3' end the target rRNA.
Identifier: GO:0071035
Parent terms: is a nuclear RNA surveillance
Aspect: biological process
Evidence codes: IBA biological aspect of ancestor

Genes annotated directly: involved in, IBA (6):
- crn-3 (Exosome complex component 10 homolog)
- exos-2 (Exosome complex component RRP4 homolog)
- exos-3 (Exosome complex component RRP40)
- exos-7 (Ribosomal RNA-processing protein 42)
- exos-8 (Ribosomal RNA-processing protein 43)
- exos-9 (Exosome complex component RRP45)
